Organism: Homo sapiens
Source: Harmonizome dataset GO Biological Process Annotations 2015
Set type: biological process

Genes (10):
DNAAF2, DNAH3, DNAH2, DNAH1, DNAH7, DNAH6, RFX3, DNAH8, DRC1, CCDC39

Set: cilium or flagellum-dependent cell motility
Cell motility due to movement of eukaryotic cilia or bacterial-type flagella or archaeal-type flagella. (Gene Ontology, GO_0001539)
Link: http://amigo.geneontology.org/amigo/term/GO:0001539
